Gene list: ATP6V0E1
Species: Homo sapiens
Database: Enrichr library BioPlex 2017
Set type: proteins that physically interact with the named protein or belong to its complex
Resource: http://bioplex.hms.harvard.edu/

Genes (10):
ATP6V0A2, PIGG, VMA22, VMA12, PTPRF, VMA21, ACP2, SLC7A2, REEP5, ATP6V0A1
